peptide butyryltransferase activity
Gallus gallus, Gene Ontology annotations

Catalysis of the reaction: butyryl-CoA + lysine in peptide = CoA + N-butyryl-lysine-peptide.

Identifier: GO:0140065
Parent terms: is a acyltransferase activity, transferring groups other than amino-acyl groups
Child terms with annotated genes: histone butyryltransferase activity (1)
Aspect: molecular function
Evidence codes: IEA electronic annotation

Genes annotated directly (1):
- EP300 (E1A binding protein p300): enables, IEA
